Organism: Bos taurus
Source: Gene Ontology annotations
Aspect: molecular function
Evidence codes: IBA biological aspect of ancestor; IEA electronic annotation

Genes annotated directly (5):
- TGFBR2: enables, IEA
- ACVRL1 (activin A receptor like type 1): enables, IEA
- AMHR2 (anti-Mullerian hormone receptor type 2): enables, IBA
- BMPR2 (bone morphogenetic protein receptor type 2): enables, IBA
- TGFBR3: enables, IEA

Further genes annotated to more specific terms (4):
ACVR1, BMPR1A, BMPR1B, TGFBR1

GO term: transforming growth factor beta receptor activity
Combining with a transforming growth factor beta (TGFbeta) and transmitting the signal from one side of the membrane to the other to initiate a change in cell activity by catalysis of the reaction: ATP protein serine = ADP + protein serine phosphate, and ATP + protein threonine = ADP + protein threonine phosphate.
Identifier: GO:0005024
Synonyms: TGF-beta receptor activity; TGFbeta receptor activity; TGFbeta-activated receptor activity; TGFbetaR; transforming growth factor beta-activated receptor activity
Parent terms: is a transmembrane receptor protein serine/threonine kinase activity
Child terms with annotated genes: transforming growth factor beta receptor activity, type I (5); transforming growth factor beta receptor activity, type II (2); transforming growth factor beta receptor activity, type III (1)
